# PMC5515442 F8

Organism: Homo sapiens
Source: Enrichr library PFOCR Pathways 2023
Set type: genes read from a pathway figure of a published paper
Resource: https://pfocr.wikipathways.org/

Genes (10):
- CDH1 (cadherin 1)
- MMP9 (matrix metallopeptidase 9)
- MTOR (mechanistic target of rapamycin kinase)
- MMP24 (matrix metallopeptidase 24)
- SMAD2 (SMAD family member 2)
- TGFB2 (transforming growth factor beta 2)
- SMAD3 (SMAD family member 3)
- TSC2 (TSC complex subunit 2)
- MMP2 (matrix metallopeptidase 2)
- RPE (ribulose-5-phosphate-3-epimerase)

Study: PMC5515442
